Organism: Homo sapiens
Source: Harmonizome dataset TargetScan Predicted Conserved microRNA Targets
Set type: microRNA
Association: target gene-microRNA associations predicted using conserved miRNA seed sequences
Measurement: association by computational motif search

Genes (163):
CLDN22, CLEC9A, TRIM74, TRIM73, TPRG1L, KIAA1143, HHEX, ENOX1, NFIB, EYA4, MGAT1, WNT11, LNPEP, ZIC2, CIAO1, SPAST, BBS12, DSEL, TRIM9, PITPNB, IGSF1, TFCP2L1, NOG, PEX5, ZNF706,
MED13L, DHX40, RAB2A, FOXP2, GDNF, ATAD2B, PREPL, CNTNAP1, TMEM263, MAT2A, PRICKLE1, STAG2, METTL8, MTPN, PTPRD, BAZ1A, LUZP6, UBE2E1, RHOQ, ACSL3, RASSF8, GNB4, ADCY3, SEMA5B, CDK6,
CTNNB1, SP5, KDM5B, EFNB2, DENND1B, ZBTB18, HNRNPA1, AGFG1, RORB, PCDHA4, PCDHA8, PCDHA9, PCDHA3, PCDHA1, PCDHA6, PCDHA5, PCDHA7, PCDHA2, PCDHAC1, PCDHA10, PCDHA12, PCDHAC2, APC, PCDHA11, PCDHA13,
NETO1, CELF2, GRIA2, HNRNPA3, C1QTNF3, SRSF11, NCOR1, RUNX1, APOO, IPO7, BICDL1, TUSC2, ANP32E, IGFBP3, WDR33, NR2C2, DNAJA2, PPFIA1, TENM1, SNRK, INTS6, PTGR3, NEDD4, NDC1, CREB1,
CCDC117, AP3M1, CACUL1, OLA1, KPNA4, SMAD4, FBXW7, MAF, WBP1L, RORA, ARMC8, ZNF652, ZNF827, RTL3, ILRUN, DCUN1D4, PAFAH1B2, BIVM, ANKRD11, C1QL4, BRWD3, EHD2, GPX8, SLC30A4, TAOK1,
KIAA1549, CDIN1, MAFK, CHD2, FAM131A, RRP7A, MTCP1, NEGR1, MYNN, TNPO1, BOD1, ZCCHC14, STAM2, ATG7, MID1, KSR2, C11orf87, FOXO4, LIN7C, YAF2, GPR180, ALCAM, CREBRF, NHSL1, ZNF148,
RARG, HTR2C, ETV1, PELI2, GXYLT1, ASPHD2, CHIC1, EIF4EBP2, SEPTIN6, POU2F1, NEXMIF, SBNO1, RC3H1

Gene list: hsa-miR-3137
Link: http://www.targetscan.org/cgi-bin/targetscan/vert_70/targetscan.cgi?mirg=hsa-miR-3137
